# HP_WEAK_CRY

Organism: Homo sapiens
Source: MSigDB 2026.2.Hs, Human Phenotype Ontology

Weak cry

Members (47):
AK2, ASAH1, ASPA, ATRX, CHAT, CHRNA1, CHRND, CHRNE, COL13A1, COLQ, COQ9, CRYAB, DST, EXOSC9, FKTN, FTO, GFPT1, GGPS1, HACD1, IFT56, IGHMBP2, KDM6A, KMT2D, LAMA2, LAMA3,
LAMB2, LYRM4, MAGEL2, MPV17, MUSK, NDUFS8, NIPBL, OPA1, PEX1, PEX19, PPP1R21, RAPSN, RYR1, SCN4A, SIM1, SNRPN, SYT2, TPM3, TRIP4, UBA1, VARS1, VPS13B

Exact source: HP:0001612
